Phenotype: ventral oblique extraocular muscle
Species: Danio rerio
Database: ZFIN single-gene phenotypes, by affected structure or process
Description: Extraocular muscle that inserts at the scleral-corneal junction on the ventral side of the eye.  The insertion point of the ventral oblique and the ventral rectus overlap in adult fish.  All the oblique extraocular muscles originate together from the anterior ethmoid plate.  The ventral oblique is innervated by the oculomotor nerve.
Identifier: ZFA:0000861
Synonyms: inferior oblique muscle; ventral oblique extraocular muscles
Parent terms: is a muscle; part of extraocular musculature
Aspect: zebrafish anatomy

Genes whose perturbation gives this phenotype (1):
- thraa (thyroid hormone receptor alpha a): (morphology) WT + MO2-thraa ZDB-PUB-121205-29; (decreased amount) WT + MO2-thraa ZDB-PUB-121205-29
